Organism: Drosophila melanogaster
Source: Alliance of Genome Resources disease annotations
Evidence codes: IEA electronic annotation

Associated genes (1):
- Kdm3 (Lysine demethylase 3): implicated via orthology, IEA based on HR (Hsa), Hr (Mmu)

Disease: alopecia universalis
An alopecia characterized by the complete loss of hair on the scalp and body.
Identifier: DOID:0050634
Synonyms: alopecia universalis congenita; ALUNC; generalized atrichia
Parent terms: is a autosomal recessive disease; is a alopecia
